microRNA set: UNC13A
Species: Homo sapiens
Database: miEAA, NPInter mature

microRNAs (8):
hsa-miR-23a-3p, hsa-miR-130a-3p, hsa-miR-92a-2-5p, hsa-miR-495-3p, hsa-miR-23c, hsa-miR-1290, hsa-miR-2052, hsa-miR-23b-3p
